antisynthetase syndrome
Homo sapiens, Rat Genome Database disease ontology annotations

An autoimmune disease that is characterized by myositis, arthralgia, Raynaud phenomenon, mechanic hands, interstitial lung disease, and serum autoantibodies to aminoacyl transfer RNA synthetases.

Identifier: DOID:0080744
Parent terms: is a syndrome; is a autoimmune disease; is a myositis
Evidence codes: IAGP association of genotype and phenotype

Genes annotated directly (2):
- IL1B (interleukin 1 beta): IAGP from ClinVar
- MUC5B (mucin 5B, oligomeric mucus/gel-forming): IAGP from ClinVar PMID:21506741
